Organism: Homo sapiens
Source: Harmonizome dataset TargetScan Predicted Nonconserved microRNA Targets
Set type: microRNA
Association: target gene-microRNA associations predicted using nonconserved miRNA seed sequences
Measurement: association by computational motif search

Genes (154):
SMPD1, CSF2, ZNF516, ENDOG, MRPL2, ZG16, A1BG, GMPPA, NUMA1, IHH, CCDC47, RBAK-RBAKDN, NSUN5, MLEC, MYOG, ERG, MFSD6L, FSTL3, KIAA0753, ADARB1, APOBEC3D, GDAP1L1, MAFA, PAX3, RPS6KA1,
PRR12, GAL3ST2, LYRM4, ITPA, WDR13, ACTN2, ZBTB7B, SLC25A6, SFTA2, GRK5, BICRA, ELOF1, FBXO44, NAP1L4, ABTB3, THAP3, FOXD3, TSKU, CNPPD1, RHEBL1, DPT, ASCL2, SEC14L2, MIER2, VIPR1,
GM2A, KCNK12, TOR3A, TMUB2, STK35, HTRA3, DTX3, SFXN5, NAPA, ARHGAP35, C16orf90, NHLH2, NEFH, TMEM80, IP6K2, CYTH2, ASIC4, UBALD2, PXMP4, STARD9, ZNF331, ABR, STX1A, BRD4, OSBPL5,
LOC389831, DGAT2, FOXD1, GFRA2, ACE, PNMA5, CCDC149, PRELID3A, DPP9-AS1, ABCC5, MRPS16, BTBD2, FRMPD4, AGAP3, ADRA1B, PLA2G2F, DGAT1, ZBED1, RFX1, NDUFA10, SMARCD2, MAFK, ZNF791, C2CD4C, ENGASE,
LRRC14, STEAP3, PHB1, ATP2C2, TRIM67, NKX2-3, ZNF471, HNF1A, CBLN1, MAPKAP1, BAIAP3, PTPRN2, RHOT2, BARX1, FOXK1, FAM43B, NLGN2, HOXC6, PDP1, MAEA, PPP2R5D, MID1, SOX4, GALNT2, TSGA13,
APOBEC3F, NCOR2, C10orf55, TGIF1, MARCHF5, KLHL29, VAX1, P2RY11, NMNAT3, ELL, CSMD2, PLEKHM1, LMTK2, BTBD9, IQCK, RNASEH2C, SEMA6B, LDLR, PPAN-P2RY11, NLN, CASS4, MFRP, POC1A, FAM153B, IKBKB,
BCL9L, DEF6, PM20D1, C15orf62

Gene list: hsa-miR-4707-5p
Link: http://www.targetscan.org/cgi-bin/targetscan/vert_70/targetscan.cgi?mirg=hsa-miR-4707-5p
